# prostate cancer

Organism: Homo sapiens
Source: Harmonizome dataset DISEASES Text-mining Gene-Disease Association Evidence Scores
Set type: disease
Association: gene-disease associations from automated text-mining of biomedical literature
Measurement: association by text-mining

A male reproductive organ cancer that is located_in the prostate. (Human Disease Ontology, DOID_10283)

Genes (1575):
KLK3, AR, FOLH1, TMPRSS2, ACP3, GNRH1, KLK2, ZNF135, PTEN, AMACR, AKT1, PSCA, RNASEL, GSTP1, SRD5A2, TP53, SHC4, IGF1, GRP, MSMB, IGFBP3, ELAC2, CDH1, TAS1R3, BCR,
CHGA, ETV1, CASP3, ALPG, ALPP, ALPL, TIPARP, DCAF6, HOXB13, HPN, GRPR, BAX, CCND1, ESR1, SHBG, EZH2, ERBB2, NKX3-1, CYP17A1, CDKN1A, TNFSF10, PDPN, PSAT1, CD6, MMP9,
MSR1, AKR1C3, ESR2, EGFR, VDR, MTOR, BIRC5, TGFB1, PLAU, MMP2, MAEA, CD44, SLC45A3, SRC, STAT3, CSAD, PTGS2, STX1A, PDZD2, FOXA1, GSTA1, BRCA2, GSTA2, GSTA4, GSTA3,
IL6, KLK4, BRCA1, UGT2B17, UGT2B15, BCL2L1, VEGFA, TRPM8, PARP1, FASN, ETV4, HIF1A, DAB2IP, ID1, STEAP1, UGT2B11, KLF6, CASP8, IGF1R, MAP9, UGT2B10, SRD5A1, CAV1, CORIN, PCNA,
CASP9, CDH2, CDKN1B, JUN, SPOP, ANXA5, IGFBP2, TRPC6, NCOA2, CD82, OR51E2, HDAC9, PTHLH, CYP3A43, SMUG1, CCNB1, GGN, SPDEF, CDK2, SST, PROM1, GDF15, PAK6, ANKRD11, RASSF1,
GLIPR1, FGF2, H3-3B, H3-3A, CDK4, MDM2, HSP90AA1, TNFRSF11B, BCL2, H3-7, GSTM1, PEBP1, CXCL12, CRISP3, TPD52, TERT, TMEFF2, MET, GSTT4, GSTT1, HSD17B1P1, FN1, XIAP, CTRL, CDKN2A,
ALOX12, AKR1C2, KLKB1, ELK4, TRPV6, CLU, EDNRA, EAF2, FGF8, ETV5, ENO2, CSF2, ALOX15B, BGLAP, ERBB3, HLA-A, KRT8, SLC10A1, HSD17B3, CYP1B1, EGR1, MIR221, TNS1, CDK1, CYP1A1,
HMGN2P46, HRAS, HSD3B2, SKP2, DNTT, HDAC1, LMTK2, PMEPA1, NDRG1, RPSA, TGFBR2, EIF3H, AGR2, NCOA4, FKBP5, KRT18, EPCAM, PPIG, HSD3B1, FGF7, VAV3, FGF1, KLK1, LDAH, NFKBIA,
PTOV1, GNRHR, H2AX, TNF, ERG, AZGP1, MIR145, GOLM1, FKBP4, DNMT3B, GPRC6A, CDC25C, TNFSF11, ST14, KLK11, RUNX2, BMP6, ATM, ANXA3, SPINK1, MNX1, NPS, SPAM1, NCOR1, CTLA4,
TXNL4B, PLK1, PDE5A, SLC35A2, XPR1, CHEK2, MUC1, FGFR2, CD4, CYP24A1, HSD17B6, GLI1, DNMT1, MME, RB1, MMP7, KRT5, FOS, INS, SLC5A5, FLT1, OR51E1, MAPK3, TWIST1, SPP1,
PGR, LEP, IGF2, JPT1, LOX, ZEB1, HSD17B2, SPON2, PXN, HGF, WDR77, NR3C1, MYC, DKK3, AKR1C1, MXI1, HOXD3, DUSP10, RARB, SOD2, ASAH1, PRL, ANO7, FGFR1, CXCL8,
MIR21, TIMP2, HSPA4, CHD1, IBSP, IGFBP1, XRCC1, BCL2L11, KLK15, TPBG, BMI1, LAP3, SHH, PPARG, RPS6KB1, PLG, KDR, RFX6, TNK2, GHRH, KLK5, ERAS, HNF1B, PRKD1, GAPDH,
MCM7, CDC6, NTS, CYP27B1, TSPY1, JAZF1, RELA, ALKBH3, SERPINA2, FST, RAC3, ARV1, IGFBP5, ID3, HOXC6, CDH11, THBS1, RAC1, ODC1, HYAL1, STAT5A, NCOA1, SMAD4, HBA2, SYNPO2,
ALB, HBA1, KLK14, BMP7, FADD, CTSB, WFDC1, SENP1, ASXL1, GPX1, E2F3, PDGFD, SPINT1, SEC14L2, FGD1, HPGDS, RNASEH2A, TBX1, TSPY3, TSPY10, SALL4, NGFR, SMAD3, MIR96, HGFAC,
BECN1, AURKA, BIRC2, DKK1, CAVIN1, NOG, CCND2, IGHV3-30, LGALS3, ZHX2, MIR222, EIF4EBP1, VEGFC, UPRT, CD34, REPS2, FGFR4, SYP, NANOG, ZFHX3, UBE2C, ACTB, SSTR1, ACSL3, SOX2,
S100P, NR2C2, NOTCH1, CCL2, TOP1, MCAM, ID4, EDN1, MAPK8, MKI67, EPHA2, SLC43A1, CD27, PAGE4, TIMP1, MIRLET7C, CYP3A4, TNFRSF10B, TSPO, ACTG1, ANP32CP, KAT5, CTBP2, TNFRSF10D, ANXA2,
YBX1, GLI2, HES6, CDK6, CCN1, STEAP3, RELB, ILK, MAP2K4, STEAP2, CTSD, MMP14, TARP, FASLG, NGF, CALCA, FOXO1, CANT1, ERBB4, F8, PRLR, GNMT, TGM4, ANXA1, CREB1,
ADAM9, ANXA2R, TDRD1, SERPINB1, WNT5A, SULT2A1, CRP, RECK, PNMA2, POU5F1B, IL2, CASP7, SMAD2, WNT3A, HESX1, EVX1, TGFB2, FHL2, MIR32, CPA4, SFN, CYP19A1, PRKDC, FOLH1B, SERPINB6,
PTPN12, PA2G4, TTLL12, NUDT11, SARAF, SIAH2, ZNF92, CXCR4, HMGN5, SDC1, PTPRD, LYVE1, NRP1, GLB1, PIM2, SELENOS, EDNRB, RASL11A, TRMT11, MTA1, GJA1, CCDC181, UGT1A8, GPANK1, BMX,
PTPA, PITX2, TFIP11, MIR146A, EPHB2, JUND, CFAP70, ALOX5, SPANXA1, SPANXA2, SSTR5, BTC, RBM3, MMP1, HPGD, TMF1, CAMK2N1, DAB2, SEMG1, VIP, ATG5, COL1A2, TRPS1, PRKN, HBEGF,
MESD, EHBP1, BSG, EPHX3, CYP1A2, CSN1S1, DHRS9, PIN1, YY1, SPHK1, DDIT3, SEBOX, AKR1C4, SOX9, HLA-B, CHTF8, TIMP3, ZEB2, UGT1A9, CHEK1, ALCAM, PSAP, UGT1A10, B4GALT5, TLR4,
TGFB3, XRCC6, ANP32D, TXN, PTPN11, SRD5A3, AMD1, KISS1, TMSB15A, FABP5, UGT1A4, KDM1A, UGT1A3, THAP2, JAK2, MT1X, RACK1, HSD17B4, RALA, ETS1, EN2, PTH, BIRC3, EPB41L4B, MIF,
SIRT1, ADAR, CHKA, SERPINA5, TRIM68, ATAD2, GPX3, IL24, PI16, FOXA2, KHDRBS1, ERCC2, TXNRD1, CREB3L4, H2AZ1, BMP2, KLF5, EEF1A1, GNRH2, GBX2, RPTOR, GREB1, UGT1A5, LZTS2, ZFYVE9,
KISS1R, XPO1, WWOX, EPHA4, NUDT16, GPX4, KLK9, LCOR, KCNH8, PDLIM4, DHCR24, NDUFAB1, CARD17P, ITGA2, PSIP1, PHLPP1, HDAC3, CYP2B6, SNAI2, CXCL16, GADD45A, COL18A1, CCNH, CTNNB1, ABCG2,
SSTR2, SPATA19, ELAC1, SRF, SARDH, POMC, ERGIC2, UGT1A7, SMO, AKT2, STAT1, JAG1, SMARCA5, POU5F1, HNF4A, CDX2, FOXP3, SOX4, LGALS8, BTG2, AIFM1, HDAC6, DMTN, KLK10, KRT7,
SLC2A1, ZBTB7A, NUPR1, HNRNPK, CTBP1, ZNF318, SUZ12, MGAT5, TNS4, SSTR4, MT1A, CD24, LRATD2, KLF10, SERPINE1, CXCR2, PART1, STK4, GLCE, PRAC1, ITGA6, ATF3, KAT2B, DIABLO, SPRY1,
COMT, AURKB, E2F1, MYO6, CXCR6, NTSR1, CTNND2, DNMT3A, DECR1, MAPK7, NAT1, CAT, PIM1, HAS3, TNFRSF11A, ALDH1A1, SULT1A1, GSK3B, HMMR, CDC42, SRY, PRSS8, AHR, LYN, IKBKB,
ACP2, MT1E, TNC, GLO1, MIR185, HSP90B1, WAPL, CTSK, EPB41L3, KLK6, CARM1, TNFRSF10C, FOXO3, IL1B, PRKD3, CXCL1, HLA-C, FOXM1, RXRA, IGFBP7, PIAS1, MMP26, KLF4, HDAC2, MLH1,
VCAN, GPX5, MAK, ADAM15, PER2, MANSC1, PYCR1, NR1I2, MCCC2, KLHL24, ECE1, CCNG2, BMP4, PRRC2A, FABP3, SFRP1, SPRY2, HYOU1, RAD51, SPARC, EIF2AK3, TLK1, AKT3, PIN4, FICD,
SGK1, TAGLN, CERS2, CDCP1, PTN, SEC62, CXCR1, TRIM36, ICAM1, FOXP4, KPNA2, CXCL5, SND1, CCNA1, PIM3, ABCB1, MIR133B, MDK, GPX2, MIR100, MECOM, ID2, ZMIZ2, PHB1, CXCL14,
SDC2, PSMA7, LGALS4, CCNE2, MT2A, APOD, IGFBP6, GATA2, ANG, CSTA, IRX4, CD151, CTNND1, AREG, F3, CIMAP1A, PRUNE2, KRAS, FER1L4, EHF, TFF3, PTCH1, ETS2, PCSK6, PDCD4,
HEY1, ERGIC1, SLC45A1, TMSB4Y, KLRG2, HSD17B11, ZNF707, CEP78, CEACAM20, FAM110B, POP7, EREG, UGT1A1, SCUBE1, KLK12, MICAL2, GAS6, PELP1, ELOC, CEACAM1, TNFAIP8, CA9, CTCF, RICTOR, WT1,
B2M, CCL5, EIF4E, GIPC1, DUSP1, HMOX1, CD83, ADAMTS1, CDC50A, GC, BCAR1, RNF6, LCN8, GNB1L, RARS1, DDX5, HMGCR, SEMA6C, HSD17B7, SLC30A1, MIB1, KRT14, XAGE1B, PGK1, KDM4D,
SPANXN1, B4GALNT4, ARL9, SPANXN3, SPANXC, ARL10, C1orf122, SULT1C2, DHRS7, H1-9P, HSD17B12, LIMA1, RAD54L2, HSPA2, ACAD11, LCN1, ADI1, CYP2R1, TRPC1, PTGER4, SOCS3, AXL, KIAA1210, PROCA1, RPL19,
SUMO1, CD86, SLC22A3, ASCL1, CASP2, PIDD1, PSMC6, PIK3CB, MMP3, ARHGEF26, SLC25A23, TICAM2, RXFP1, STS, SLCO1B3, TACC2, MAP1LC3B, BAZ2A, CDC25A, MIR203A, CCN3, SHQ1, PPID, DKKL1, SELENOF,
ANGPT2, PHLPP2, USP12, PLXNB1, CDH10, GHR, MSH2, PLK4, SMARCE1, SLC25A26, LIF, CLSTN1, CCR2, PPARA, SREBF2, NCOA3, MIR19A, NEFL, IRS1, INSR, RPS2, PRDX1, PRG4, AOX1, MIR31,
ATAD3A, MAP3K7, FBLN1, PSG7, PSG4, S100A9, KIF2B, LPXN, ZFX, CAMKK2, CYGB, ANXA7, ODF4, SLC10A2, MTDH, AGK, GSK3A, RAD9A, LDLRAD1, LZTS1, IFNA1, ACO2, PPM1G, MIR183, GABRE,
AK6, PAM, TCF7L2, HPR, DAPK1, GNRHR2, CD68, EFNA1, PPP2CB, EPHA10, BIRC7, PRP4K, JAK1, CDH13, MBTPS1, CHGB, FSHR, NUMB, GHRHR, ELF3, TSG101, DHRS11, TRIM6-TRIM34, TRIM34, TGIF2LX,
DAXX, GSAP, VCL, HIP1, NR2F1, NAA80, MMP13, SPOCK1, CCL13, DNAH8, GSR, PAK1, NCAM1, PDS5B, PLK2, CNR1, TNFRSF10A, TRPM2, STK10, DIRAS3, HAPLN3, PIK3R1, SREBF1, FRZB, YWHAZ,
DPYS, CKS2, SVIL, PRF1, HSPB1, LDLRAD4, NRAS, NRG4, SLC16A4, S100A4, CLDN4, PLA2G1B, SIM2, DICER1, SLC1A5, FGFR3, LPCAT1, BAG1, FAAH, SEMA4F, CCR5, HAS2, TNRC6B, FYN, PPP1CA,
H2BC18, LRRC59, TF, ELAVL1, XRCC4, ZFY, TGFBR1, FGF9, MANEA, MAP4K5, ZDHHC14, NMB, SLC16A6, PTTG1, SERPINB2, HSD17B1, S100A8, STMN1, NPBWR1, RYBP, BMPR2, QSOX1, SLC16A3, KRT20, UNG,
HPSE, USP9Y, PAX2, CALR, MAP2K3, TLR6, GP5, IL32, PTK6, EVA1C, POP5, PKD1P6, CXCR5, CSNK1E, HEATR6, GOT2, GPR68, SERPINB5, RLN2, LRP6, AXIN1, PIK3CA, XPC, SP1, DHH,
MAPK14, WNT11, THY1, PALD1, TIGD5, ZC3H3, MED24, TUBA3D, NUCB2, CPNE3, PPP2CA, CFLAR, NR2C1, NMBR, CEBPB, OAZ2, NR0B1, NAB2, MTHFR, VGLL3, EZR, SGTA, PPA2, ACE, SH3PXD2A,
DLL1, MED1, SLC16A12, CD9, INTS6, PKN1, CPAMD8, ELOVL7, FOXF2, NAT2, MAP4, MPIG6B, NME2, CXCL13, BTG3, RPL3, PDGFRB, CMTM5, GSDMC, PDGFB, MSMP, TYRO3, BAK1, NDRG3, PAG1,
SELE, ORAI1, XAF1, SPANXD, MON1B, VWF, TP53AIP1, SERPINC1, ACD, IL10, WASHC5, RPS6, FOXP1, USP5, MCM2, FCGR1A, FHIT, KLC2, STN1, NES, PCDH11Y, ACVR2A, SSTR3, EIF3B, IL1A,
FLT4, JMJD1C, CSRNP1, WWP1, AFP, PRKY, IFITM1, MTSS1, MAOA, CMTM1, PDGFRL, NOB1, NOS3, F2, ANGPT1, TSPAN1, IL4, SPDL1, DPRX, TMEM270, SVIP, CXorf66, MGP, PHF8, SCG3,
CDC25B, ANPEP, INPP4B, ENO1, PIK3CG, CLDN3, APOBEC3D, GADD45GIP1, XRCC3, YIPF6, PI3, HIC1, TUSC3, SLCO2B1, PPCS, TTPA, KDM4B, APOBEC3F, PPIA, ELF5, TM4SF1, ADM, SERPINA1, HDAC4, ARSI,
FDPS, CD164, H4C3, H4C2, H4C1, H4C6, H4C5, H4C4, H4C12, H4C11, H4C9, H4C8, FRG2B, H4C15, GATA3, IHH, PDLIM5, H4C14, PIK3IP1, PTPN3, CENPV, H4C13, H4C16, PSKH1, SPANXN2,
RHOV, FAM9B, AIFM2, SPARCL1, KRT34, RANBP10, ATP6V1F, ENPP2, FILIP1L, CREM, KDM5B, RGCC, EPHX1, BCKDHB, TOP2A, DVL2, TRIM29, CUL4A, GUCY1A1, KLK7, SMAD5, FRK, MGAM, MYBL2, LIN28B-AS1,
HOXC8, TMED3, MSH6, HMGB1, MAPK6, PPP2R2A, SLC6A1, PIP, NQO1, EPHB4, RASD1, THRB, SGPL1, SOST, MTRR, SERPINB3, FGF5, TBP, GCNT1, SIAH3, YEATS2, ARHGAP21, SKP1, BEX3, BIN1,
NDUFA13, ACAA1, MCM5, BAG3, TRPV2, HMBS, HMGA1, NME1-NME2, AADAC, ZNF143, SERPINF2, NFKB1, TP53INP1, ZWINT, PPFIA2, NPY, ELL, ITGB1, H2BC26, CDT1, LCK, CRIP1, CUL3, LEF1, USP7,
GATC, CEP57, ARAF, ITGAV, CYP11B2, H2BC1, LTF, F2R, H2BC5, H2BC9, LILRA3, CCNB2, FGF6, SPOCK2, PTK2, TACSTD2, FECH, ATG7, NLE1, CNPY2, DPYD, B3GAT2, TGFA, OR1D2, MIEN1,
CPSF1, UPK3A, CTAG2, MYO1C, SCG5, IRS2, ABCC4, ZNF652, NCAPD3, TECPR1, MIR17, E2F4, TSPAN13, NOTCH2, RB1CC1, NOCT, CYP2D6, BAD, MAD2L1P1, INHA, NOTCH2NLA, MARK2, GHRL, BNIP3, ERCC1,
CDKN3, NKTR, H2BC7, H2BC4, DNM2, UGT2B28, KNG1, MAPK9, LTBR, TNFSF9, CTSS, NRBP1, MMP16, N4BP1, DLC1, ARHGEF1, NKX2-5, TFRC, GAK, CRYZ, IGF2-AS, ACOT7, FEN1, DHRS2, RPS27A,
MIR25, RYK, SFRP2, TCF3, SEMA3C, PKD1, RAD21, VIPR1, TOP2B, CADM2, LRP5, UBE4A, MED25, WNT2, PRG2, PTGS1, MCRIP2, ESRRG, ABCC3, MYB, CCAR1, NALF2, OSM, KCNMA1, APEX1,
TYMP, B3GALT1, TGIF2LY, CD1C, ADARB1, CYP2C8, CRY2, ATPAF1, TGFBR3, PLEKHF1, KMT2A, PXMP4, UBAP2L, KLKP1, RAD50, ESRRB, MTR, ODF1, SULT1C4, RXRB, GRB2, ACP4, OSR1, PIAS3, FLNA,
ABCA1, FOXH1, ZMYND8, INHBB, DCAF12, DEUP1, NIPSNAP3A, PINX1, STAR, CCNA2, EPHA7, CLEC4F, MMAB, RREB1, REG4, RASA1, PRC1, NR2F2, RGN, CYP2D7, KLC3, RLN1, MAZ, IDO1, EPHA3,
PCDH17, HP, EPB41L5, TAP1, SFRP4, CTTN, ACAD10, SV2B, RAD51AP1, LAMB3, LGALS1, PSMC4, PDPK1, DEFB1, NWD1, ADCY2, CATSPERZ, BRS3, IPCEF1, MAD2L1, VCAM1, MIR184, CD276, MC1R, RUNX3,
FNDC1, PLCB2, CKMT1A, CKMT2, CKMT1B, CKB, CKM, ADGRF1, LRRC26, EPB41L2, BMP3, ODF2, IL17RC, FGFBP2, ADAMTS14, HIPK1, S100A2, EPB41L1, INA, NOP2, KCTD11, MYOD1, RHOQ, MALT1, PSMG3,
PAX8, PNPT1, SNAPIN, NOL9, TACC1, LRPPRC, SACK1H, CD5, SEC23A, MUC5B, FUBP3, RMDN3, RNF123, PIF1, NLRP11, MB, RAB3B, MSI2, SLC16A7, TIE1, PDZD4, USP19, RBM23, NPB, SCGN,
IL4I1, THBD, MAX, PZP, CADM3, WDR5, UBE2D2, HMGN2, ARHGAP18, MCAT, STMN3, DUSP16, FAM107A, ATP5PO, TLN2, TNFSF12, RCHY1, CTSE, STARD13, EFL1, RASSF10, CENPE, CADM4, NTRK1, EEF1A2,
MCRS1, PML, HECA, RGS10, HERPUD1, NAP1L1, IPO7, ATP6V0C, ACR, WDR19, SLC35G5, ARHGAP1, CRAT, BCL2A1, PLD2, PTPRA, SLC15A4, CAVIN2, SSNA1, CLCN6, NKX2-1, TJP2, MAP2K6, LPCAT3, STK24,
TPGS2, PDZK1IP1, GP6, GRHL1, NEUROG1, GALNT1, ANKH, CEACAM5, CGB7, CGB5, DGKZ, CXCL6, CLTB, CLDN1, PEG10, PRMT1, PGC, CGB3, CGB8, MAL2, CLDN7, VPS72, EEF1A1P6, PRDM2, SLC2A12
